ZNF24
Homo sapiens, miEAA, miRTarBase mature

microRNAs (61):
- hsa-miR-1468-3p
- hsa-miR-3184-3p
- hsa-miR-4330
- hsa-miR-371b-5p
- hsa-miR-6855-5p
- hsa-miR-183-5p
- hsa-miR-4302
- hsa-miR-373-5p
- hsa-miR-10a-3p
- hsa-miR-526b-5p
- hsa-miR-616-5p
- hsa-miR-3170
- hsa-miR-130b-3p
- hsa-miR-363-3p
- hsa-miR-301b-3p
- hsa-miR-301a-3p
- hsa-miR-372-5p
- hsa-miR-6890-5p
- hsa-miR-4797-3p
- hsa-miR-142-3p
- hsa-miR-371a-5p
- hsa-miR-6887-3p
- hsa-miR-4295
- hsa-miR-203a-3p
- hsa-miR-4280
- hsa-miR-193b-5p
- hsa-miR-92a-3p
- hsa-miR-454-3p
- hsa-miR-494-3p
- hsa-miR-367-3p
- hsa-miR-4671-3p
- hsa-miR-4666b
- hsa-miR-6834-3p
- hsa-miR-576-3p
- hsa-miR-6826-3p
- hsa-miR-6504-5p
- hsa-miR-6842-3p
- hsa-miR-1245b-3p
- hsa-miR-4433a-5p
- hsa-miR-137-3p
- hsa-miR-32-5p
- hsa-miR-4430
- hsa-miR-940
- hsa-miR-4264
- hsa-miR-4505
- hsa-miR-25-3p
- hsa-miR-1305
- hsa-miR-3652
- hsa-miR-892b
- hsa-miR-6795-3p
- hsa-miR-3064-5p
- hsa-miR-4433b-5p
- hsa-miR-130a-3p
- hsa-miR-3666
- hsa-miR-6760-3p
- hsa-miR-6073
- hsa-miR-335-3p
- hsa-miR-5787
- hsa-miR-92b-3p
- hsa-miR-676-3p
- hsa-miR-6733-3p
